# ammonium channel activity

Organism: Danio rerio
Source: Gene Ontology annotations
Aspect: molecular function
Evidence codes: IBA biological aspect of ancestor; IEA electronic annotation

Enables the energy-independent facilitated diffusion of ammonium through a transmembrane aqueous pore or channel.

Genes annotated directly (3):
- rhbg (Rh family B glycoprotein): enables, IEA; IBA
- rhcgl1 (Rh family, C glycoprotein, like 1): enables, IEA
- rhcgb (Rh family C glycoprotein b): enables, IEA; IBA

Identifier: GO:0008519
Parent terms: is a channel activity
